Organism: Homo sapiens
Source: PanglaoDB
Organ: Brain
Germ layer: Ectoderm

Canonical markers (6):
CALB1, GAD1, GRID2, GAD2, PCP4, SLC1A6

Other markers (53):
SLC32A1 PRKG1 PVALB PCBP3 CD3G SYT2 CAMK2A SYNPR KCNMA1 SHISA8 OMP PDE1B ITPR3 GPSM1 CPLX1 SLC22A15 TH DLG4 CACNA2D2 PPM1E PDE1A GABRA1 HIVEP2 CNTNAP2 PRKCA
SHANK2 HDAC6 PKP4 ADGRB1 ATP2B2 CERK NKAIN4 HCN1 SLC24A3 PDE5A PENK PDE9A DLGAP1 TSHZ1 GRIA3 SLC24A2 ABAT NRIP3 SLC12A5 CACNG2 GRIN1 CBLN1 CLSTN3 CNPY1 PCP4L1
GNG4 KCNA2 MRPS35

Cell type: Purkinje neurons
